Organism: Homo sapiens
Source: ChEA3, GTEx co-expression library
Content: the 300 genes whose expression follows the factor's most closely across GTEx samples

Co-expressed genes (299):
RAD51AP1, WDHD1, EXO1, SMC2, MAD2L1, NCAPG, NCAPG2, MND1, CIP2A, HMMR, SKA3, ESCO2, SKA1, TYMS, XRCC2, KIF11, MELK, CENPK, HJURP, SGO1, KIF20B, CDK1, GINS2, KIFC1, TPX2,
GTSE1, CEP55, CENPI, FEN1, SPC25, SHCBP1, CKAP2L, DLGAP5, ERCC6L, NDC80, NUSAP1, POLE2, CENPH, EME1, CLSPN, DTL, CDC6, CENPL, MCM10, MTFR2, PRC1, KIF14, GINS4, PCLAF, MCM6,
CENPE, ATAD2, ZWINT, STIL, MCM2, PCNA, NEIL3, RRM2, KIF23, CENPA, CDCA8, MCM4, UBE2T, SPC24, CHEK1, ARHGAP11A, ORC6, POLQ, AURKA, RFC4, CENPF, RAD51, MKI67, KIF18B, CCNA2,
RFC3, ASPM, BIRC5, NCAPH, NDC1, CCNB1, PRIM1, FBXO5, BRIP1, RACGAP1, DEPDC1B, WDR76, C4orf46, CCDC18, ORC1, TOP2A, BUB1B, KIF18A, UBE2C, PRR11, BUB1, PLK4, TIPIN, FAM111B, KIF4A,
ZNF724, RNASEH2A, DEPDC1, E2F7, HELLS, CENPM, NCAPD2, FOXM1, TEDC2, PLK1, CKAP2, VRK1, SMC4, ZNF695, BORA, FANCB, BRCA1, RUMY4, OIP5, C5orf34, CDC20, RRM1, PAICS, FANCI, CDCA5,
TK1, MASTL, HASPIN, RAD54L, KIF20A, MIS18A, RUMY2, ECT2, SPDL1, NUP37, GINS1, CKS2, PIMREG, NUF2, CDT1, TOPBP1, MMS22L, MCM8, TTK, CHAF1A, FIRRM, BRCA2, SNRPD1, SASS6, AURKB,
ATAD5, ALG10, SAAL1, KIF15, RPA3, GSTCD, DSCC1, RAN, CDC45, DARS2, LMNB2, MCM5, DDIAS, CENPW, CENPQ, MCM3, CCNF, ZWILCH, ASF1B, DHFR, TRAIP, CKS1B, DIAPH3, POP1, RANBP1,
RBL1, RMI2, EXOSC9, CCNB2, RFC5, CDC25A, PPAT, TCF19, ALYREF, CDCA2, H2AZ1, PIF1, RUMY1, LINC01572, KPNB1, POC1A, TFDP1, TMA16, NAA15, RAD54B, DCUN1D5, ANAPC1, TIMELESS, HAUS8, KNTC1,
UBL7-DT, SNORD17, ZNF492, MYBL2, CBX3, CCDC138, EZH2, TMPO, TRIP13, PSMC3IP, GEMIN2, SGO2, HAUS1, ZGRF1, MTDH, CHAC2, SUZ12, PPIH, CCT8, RPL22L1, PBK, FANCD2, CCDC77, POLA1, FANCM,
DNA2, CPSF3, HAUS6, LDHA, LINC01775, KNL1, TTF2, PSMB2, TUBB, DTYMK, MRPL39, CDC25C, HAUS2, CSTF3-DT, FANCA, RFWD3, SCARNA22, TICRR, HMGB2, SNRPF, SSBP1, PA2G4, GLRX3, IQGAP3, USP1,
BCL2L12, BUB3, INTS7, BOLA2, VRK2, EXOSC8, RNGTT, TIPRL, DSN1, ARHGAP11B, FBXO43, PTTG1, SUV39H1, GTF2H3, SLC16A1-AS1, SNRPE, E2F1, C1QBP, TROAP, CDC23, TFAM, POLA2, RAD18, LMNB1, HSPA14,
YEATS4, ALG10B, NCBP1, NRAS, SNRPG, PGBD4, FIP1L1, DNMT1, PRKDC, ATIC, PI4K2B, GAPDH, PSMA2, CSE1L, CCT5, GART, CENPN, PSMA5, RTTN, NPM1, INCENP, RUVBL1, MRM2, POLR2D

Transcription factor: ZNF367 (zinc finger protein 367)
